abnormal anterior visceral endoderm cell migration
Mus musculus (genes given as human orthologs), Harmonizome dataset MPO Gene-Phenotype Associations

any anomaly in the movement of the cells of the extraembryonic tissue that is responsible for the proper orientation of the anterior-posterior axis of the embryo and for appropriate patterning of adjacent embryonic tissue (Mammalian Phenotype Ontology, MP_0011255)

Link: http://www.informatics.jax.org/searches/Phat.cgi?id=MP:0011255
Set type: phenotype
Association: gene-phenotype associations from phenotyping studies of knockout mice
Measurement: association by various assays depending on phenotype

Genes (7):
- AMOT (angiomotin)
- FOXD3 (forkhead box D3)
- GDF3 (growth differentiation factor 3)
- NCKAP1 (NCK associated protein 1)
- PRICKLE1 (prickle planar cell polarity protein 1)
- RAC1 (Rac family small GTPase 1)
- RAX (retina and anterior neural fold homeobox)
